GO term: T-helper 2 cell differentiation
Species: Canis lupus familiaris
Database: Gene Ontology annotations
Description: The process in which a relatively unspecialized T cell acquires specialized features of a T-helper 2 (Th2) cell. A Th2 cell is a CD4-positive, alpha-beta T cell that has the phenotype GATA-3-positive and produces interleukin-4.
Identifier: GO:0045064
Parent terms: is a alpha-beta T cell activation involved in immune response; is a T cell differentiation involved in immune response; is a T-helper cell differentiation; part of type 2 immune response
Aspect: biological process
Evidence codes: IEA electronic annotation

Genes annotated directly: involved in, IEA (4):
BATF, GATA3, KMT2A, MEN1
